amino acid metabolic disorder
Caenorhabditis elegans, Alliance of Genome Resources disease annotations

An inherited metabolic disorder that is characterized by impaired synthesis and degradation of amino acids.

Identifier: DOID:9252
Synonyms: amino acid metabolism, inborn error; amino acid metabolism, inborn errors; Amino Acid Metabolism, Inherited Disorders; Congenital Amino Acidopathy; inborn amino acid metabolism disorders; inborn amino acidopathies
Parent terms: is a inherited metabolic disorder
Child terms with annotated genes: hypermethioninemia (6); 2-hydroxyglutaric aciduria (6); serine deficiency (3); methylmalonic aciduria and homocystinuria type cblG (1); adenylosuccinase lyase deficiency (1); organic acidemia (30); GABA aminotransferase deficiency (1); succinic semialdehyde dehydrogenase deficiency (1); gamma-amino butyric acid metabolism disorder (2); multiple acyl-CoA dehydrogenase deficiency (4); lysinuric protein intolerance (2); dicarboxylic aminoaciduria (1); Brunner syndrome (1); 3-hydroxyisobutryl-CoA hydrolase deficiency (1); CASGID syndrome (3); diphthamide deficiency syndrome (3); mitochondrial short-chain enoyl-CoA hydratase 1 deficiency (2); 3-hydroxy-3-methylglutaryl-CoA lyase deficiency (1); neurodevelopmental disorder with spastic paraplegia and microcephaly (1); neurodevelopmental disorder with cardiomyopathy, spasticity, and brain abnormalities (1); congenital glutamine deficiency (5); developmental and epileptic encephalopathy 116 (5); immunodeficiency, developmental delay, and hypohomocysteinemia (2); mitochondrial DNA depletion syndrome 5 (1); hyperprolinemia (2); glutathione synthetase deficiency (1); tetrahydrobiopterin (BH4)-deficient hyperphenylalaninemia (4); HMG-CoA synthase 2 deficiency (1); oxoglutarate dehydrogenase deficiency (1); dimethylglycine dehydrogenase deficiency (1); aromatic L-amino acid decarboxylase deficiency (3); cystathioninuria (2); gamma-glutamyl transpeptidase deficiency (4); pentosuria (1); fumarase deficiency (1); isolated sulfite oxidase deficiency (1); 2-aminoadipic 2-oxoadipic aciduria (1); prolidase deficiency (1); carboxypeptidase N deficiency (2); congenital nonspherocytic hemolytic anemia 7 (1); familial hypertryptophanemia (1); nuclear type mitochondrial complex I deficiency 20 (1); hydroxykynureninuria (1); systemic primary carnitine deficiency disease (5); propionic acidemia (3); beta-ketothiolase deficiency (2); isovaleric acidemia (1); multiple carboxylase deficiency (1); Albinism (33); Valinemia (2); Glutaric Aciduria (1); homocystinuria (11); histidine metabolism disease (2); cystinuria (2); urea cycle disorder (10); glycine encephalopathy (9); maple syrup urine disease (6); alkaptonuria (1); hyperlysinemia (1); tyrosinemia (3)
Evidence codes: IEA electronic annotation; IMP mutant phenotype

Associated genes (61):
- acdh-1 (Short/branched chain specific acyl-CoA dehydrogenase, mitochondrial): implicated via orthology, IEA based on ACADSB (Hsa)
- acdh-2 (Acyl-CoA dehydrogenase/oxidase N-terminal domain-containing protein;Acyl-CoA_dh_N domain-containing protein;Short/branched chain specific acyl-CoA dehydrogenase, mitochondrial): implicated via orthology, IEA based on ACADSB (Hsa)
- acdh-3 (Short/branched chain specific acyl-CoA dehydrogenase, mitochondrial): implicated via orthology, IEA based on ACADSB (Hsa)
- acdh-4 (Short/branched chain specific acyl-CoA dehydrogenase, mitochondrial): implicated via orthology, IEA based on ACADSB (Hsa)
- acdh-9 (Isobutyryl-CoA dehydrogenase, mitochondrial): implicated via orthology, IEA based on ACAD8 (Hsa)
- alh-13 (Glutamate 5-kinase): implicated via orthology, IEA based on P5cs (Dme)
- alh-8 (putative methylmalonate-semialdehyde/malonate-semialdehyde dehydrogenase): implicated via orthology, IEA based on ALDH6A1 (Hsa)
- B0250.5 (putative 3-hydroxyisobutyrate dehydrogenase, mitochondrial): implicated via orthology, IEA based on Hibadh (Dme)
- bcat-1 (Branched-chain-amino-acid aminotransferase, cytosolic): implicated via orthology, IEA based on Bcat (Dme)
- C06A6.4 (N-acyl-aliphatic-L-amino acid amidohydrolase): implicated via orthology, IEA based on ACY1 (Hsa)
- C10C5.3 (N-acyl-aliphatic-L-amino acid amidohydrolase): implicated via orthology, IEA based on ACY1 (Hsa)
- C10C5.4 (N-acyl-aliphatic-L-amino acid amidohydrolase): implicated via orthology, IEA based on ACY1 (Hsa)
- C10C5.5 (N-acyl-aliphatic-L-amino acid amidohydrolase): implicated via orthology, IEA based on ACY1 (Hsa)
- C32F10.8 (alanine transaminase): implicated via orthology, IEA based on Alat (Dme)
- cth-1 (cystathionine gamma-lyase): implicated via orthology, IEA based on CTH (Hsa)
- cth-2 (Putative cystathionine gamma-lyase 2): implicated via orthology, IEA based on CTH (Hsa)
- ech-6 (putative enoyl-CoA hydratase, mitochondrial): implicated via orthology, IEA based on Echs1 (Dme)
- ech-7 (putative enoyl-CoA hydratase, mitochondrial): implicated via orthology, IEA based on Echs1 (Dme)
- gcsh-1 (Glycine cleavage system H protein): marker via orthology, IEA based on GCSH (Hsa)
- gcsh-2 (Glycine cleavage system H protein): marker via orthology, IEA based on GCSH (Hsa)
- gln-1 (glutamine synthetase): implicated via orthology, IEA based on Gs2 (Dme)
- gln-2 (putative glutamine synthetase): implicated via orthology, IEA based on Gs2 (Dme)
- gln-3 (Glutamine synthetase;glutamine synthetase): implicated via orthology, IEA based on Gs2 (Dme)
- gln-5 (glutamine synthetase): implicated via orthology, IEA based on Gs2 (Dme)
- gln-6 (glutamine synthetase): implicated via orthology, IEA based on Gs2 (Dme)
- glna-1 (glutaminase): implicated via orthology, IEA based on GLS (Hsa)
- glna-2 (Putative glutaminase 2;glutaminase): implicated via orthology, IEA based on GLS (Hsa)
- glna-3 (Putative glutaminase 3): implicated via orthology, IEA based on GLS (Hsa)
- gst-42 (putative maleylacetoacetate isomerase): implicated via orthology, IEA based on GSTZ1 (Hsa)
- gst-43 (maleylacetoacetate isomerase): implicated via orthology, IEA based on GSTZ1 (Hsa)
- hach-1 (3-hydroxyisobutyryl-CoA hydrolase, mitochondrial): implicated via orthology, IEA based on Hibch (Dme)
- ivd-1 (Isovaleryl-CoA dehydrogenase, mitochondrial): implicated via orthology, IEA based on IVD (Hsa)
- kmo-1 (Kynurenine 3-monooxygenase): implicated via orthology, IEA based on cn (Dme)
- kmo-2 (FAD-binding domain-containing protein): implicated via orthology, IEA based on cn (Dme)
- mce-1 (Methylmalonyl-CoA epimerase, mitochondrial): implicated via orthology, IEA based on MCEE (Hsa)
- mel-32 (Serine hydroxymethyltransferase): implicated via orthology, IEA based on Shmt (Dme)
- oatr-1 (putative ornithine aminotransferase, mitochondrial): implicated, IMP (tm5454) PMID:32305173; IMP PMID:21874007
- pcca-1 (Propionyl-CoA carboxylase alpha chain, mitochondrial): implicated via orthology, IEA based on PCCA (Hsa)
- pccb-1 (Propionyl-CoA carboxylase beta chain, mitochondrial): implicated via orthology, IEA based on PCCB (Hsa)
- phdh-1 (D-3-phosphoglycerate dehydrogenase): implicated via orthology, IEA based on PHGDH (Hsa)
- prdh-1 (Proline dehydrogenase 1, mitochondrial): implicated via orthology, IEA based on PRODH (Hsa)
- sams-1 (putative S-adenosylmethionine synthase 1): implicated via orthology, IEA based on Sams (Dme)
- sams-3 (putative S-adenosylmethionine synthase 3): implicated via orthology, IEA based on Sams (Dme)
- sams-4 (putative S-adenosylmethionine synthase 4): implicated via orthology, IEA based on Sams (Dme)
- sams-5 (putative S-adenosylmethionine synthase 5): implicated via orthology, IEA based on Sams (Dme)
- skat-1 (putative amino acid transporter skat-1): implicated via orthology, IEA based on SLC36A2 (Hsa)
- slc-36.1 (Amino acid transporter transmembrane domain-containing protein): implicated via orthology, IEA based on SLC36A2 (Hsa)
- slc-36.2 (Amino acid transporter transmembrane domain-containing protein): implicated via orthology, IEA based on SLC36A2 (Hsa)
- slc-36.3 (Amino acid transporter transmembrane domain-containing protein): implicated via orthology, IEA based on SLC36A2 (Hsa)
- slc-36.4 (Amino acid transporter transmembrane domain-containing protein): implicated via orthology, IEA based on SLC36A2 (Hsa)
- slc-36.5 (Amino acid transporter transmembrane domain-containing protein): implicated via orthology, IEA based on SLC36A2 (Hsa)
- T09B4.8 (Alanine--glyoxylate aminotransferase 2, mitochondrial): implicated via orthology, IEA based on AGXT2 (Hsa)
- T10F2.2 (Mitochondrial ornithine transporter 1): implicated via orthology, IEA based on SLC25A15 (Hsa)
- tars-1 (Threonine--tRNA ligase, cytoplasmic;threonine--tRNA ligase): implicated via orthology, IEA based on THS1 (Sce)
- tyr-1 (Putative tyrosinase-like protein tyr-1): implicated via orthology, IEA based on Tyr (Rno)
- tyr-2 (ShKT domain-containing protein): implicated via orthology, IEA based on Tyr (Rno)
- tyr-5 (Tyrosinase copper-binding domain-containing protein): implicated via orthology, IEA based on Tyr (Rno)
- Y38F2AR.12 (5-oxoprolinase;Hydantoinase B/oxoprolinase domain-containing protein): implicated via orthology, IEA based on OPLAH (Hsa)
- Y44A6D.5 (Branched-chain-amino-acid aminotransferase): implicated via orthology, IEA based on Bcat (Dme)
- Y53G8B.1 (maleylacetoacetate isomerase): implicated via orthology, IEA based on GSTZ1 (Hsa)
- Y71G12B.10 (hydroxymethylglutaryl-CoA lyase): implicated via orthology, IEA based on HMGCL (Hsa), Hmgcl (Dme)

Further genes annotated to more specific terms (169):
aass-1, aat-1, aat-3, acdh-13, ace-1, ace-2, acl-3, acs-11, acs-21, adk-1, adsl-1, aex-6, ahcy-1, alh-6, alh-7, amx-2, apb-3, apd-3, argn-1, atgp-1, atgp-2, bas-1, basl-1, bckd-1A, bckd-1B,
bli-3, blos-1, blos-2, bpl-1, C53D5.5, cah-3, cah-5, cah-6, cat-4, cblc-1, cbs-1, cbs-2, ccz-1, cpd-2, ctl-1, ctl-2, ctl-3, dbt-1, dhgd-1, dhs-21, dld-1, dnj-21, dph-1, dph-2, dph-5,
dsbn-1, eat-6, ech-5, egl-19, egl-21, etfa-1, etfb-1, F17H10.1, F23F12.13, F23F12.3, F26H9.5, F54D5.7, F59F5.3, fah-1, fkb-2, fum-1, gcs-1, gcst-1, glct-3, gldc-1, glo-1, glo-2, glr-1, glr-2, glr-3,
glt-4, gpx-3, gpx-4, gpx-5, gspd-1, gss-1, gta-1, H14N18.4, H43I07.1, haly-1, hcf-1, hgo-1, hlh-30, hmgs-1, hpd-1, hum-2, idh-1, idh-2, ifa-1, ifa-3, K02F3.2, K07F5.16, K11H3.3, K12C11.1, kat-1,
kxd-1, kynu-1, let-721, lhgd-1, lpl-1, lrx-1, M57.2, mbk-1, mccc-1, mccc-2, metr-1, mmaa-1, mmab-1, mmad-1, mmcm-1, mthf-1, mtrr-1, nep-1, nep-10, nep-11, nep-23, nmr-2, nsf-1, oct-1, oct-2,
ogdh-1, ogdh-2, pah-1, pcbd-1, prdx-2, ptps-1, pyr-1, qdpr-1, scpl-4, skn-1, sknr-1, slc-25A18.1, slc-25A32, snai-1, snf-2, snf-5, snf-7, snpn-1, sod-2, sod-3, suca-1, suox-1, T02G5.7, T03D8.6, T19D7.6,
T22F7.1, tatn-1, tdc-1, tdo-2, tyr-3, tyr-4, tyr-6, uroc-1, ver-1, ver-4, vps-33.1, W09G3.6, wdfy-3, Y105E8A.11, Y37B11A.3, Y37E3.17, Y62E10A.13, Y73B6BL.289, Y7A9A.1
